Gene set: Cataract (MP:0001304)
Species: Mus musculus
Database: Enrichr library KOMP2 Mouse Phenotypes 2022
Set type: genes associated with a phenotype
Resource: https://www.mousephenotype.org/

Genes (299):
Gdi2, Cenpe, Arf3, Galk2, Cdc14a, Sptlc3, Tspan32, Lsm1, Tmem74, Ssr1, Rbm20, Scamp2, Adamts6, Olfml2b, Pebp1, Spred2, Eppin, Grm6, Adamts12, Slfn14, Vps37a, Slc16a2, Fam216a, Disc1, Rtn4rl2,
Ubl7, Cdk2ap2, Phkg1, Zdhhc14, Sema4d, Il36rn, Rab39b, Actg2, Nt5e, Fyco1, Sgo1, Hsd17b4, Pudp, Sack1b, Ilkap, Tulp2, Gnptab, Cep135, Frmd6, B4galt5, Mettl5, Tnk2, Cib3, Klk13, Il25,
Polr1c, Nell1, Supt7l, Ints8, Ik, Ell2, Chchd2, Pdp2, Ap1g1, Ppie, Ubn2, Serpinb2, Mylk4, Bag5, Ppat, Prmt8, Apcdd1, Cstf3, Abcg8, Reps2, Pcsk6, Gapdh, Eef1d, Adamtsl4, Gzf1,
Rnpepl1, Epc2, Hagh, Chp1, Nans, St8sia6, Sox21, Plekha5, Hacd3, Camsap3, Agl, Sparc, Hpse2, Tmem11, Adgrl4, Nutf2, Tpk1, Capn12, L2hgdh, Akap13, Osbp, Xbp1, Tdp1, Msh3, Mau2,
Fam135a, Col4a4, Myo10, Hmbox1, Slc44a3, Miga1, Pla2g10, Gpcpd1, Oplah, Fgf9, Dip2c, Cln8, Hmcn1, Khsrp, Serping1, Xpo4, Septin14, Setmar, Slc17a8, Col16a1, Bzw1, Tgds, Atg14, Aasdh, Bms1,
Drg1, Mon1a, Slc30a4, Ptp4a1, Atn1, Stim2, Srr, Tle3, Vps33a, Acoxl, Chsy1, Sowaha, Agap1, Rab35, Hsf4, Rev3l, Slc38a12, Cacna2d2, Fa2h, Pdhx, Trmt9b, Plac8, Ccdc25, Cpsf7, Sptan1,
Ebna1bp2, Fabp3, Slc37a2, Trmt10a, Adamts18, Btbd7, Top2a, Mc5r, Lcp2, Mrap, Dync1li1, Psma8, Rnf168, Pex6, Kdm8, Zswim6, Traf7, Cdc37l1, Ptprk, Tmem225, Rnaseh2a, Nifk, Thbs2, Raf1, Slc2a5,
Stim1, Sema3f, Angptl1, Cap2, Mlh1, Ttyh3, Mipol1, Hibch, Tmem145, Prpf39, Xdh, Celsr1, Rcn1, Nol3, Ighmbp2, Hk3, Rbm25, Brip1, Cep55, Spz1, Aptx, Uap1, Slc36a1, Chordc1, Cdk5rap3,
Atg4b, Cyb561a3, Cyb5r3, Slc30a2, Uggt1, Dhx15, Shprh, Tbc1d8, Adamts14, Prpf40a, Il9, Ptpn18, Arhgap8, Herc1, Paip1, Nr1d2, Il9r, Brd9, Zbtb16, Ifit3, Ror2, Agbl1, Arvcf, S100a3, Naaladl2,
Prss8, Hnf4a, Ucp1, Mast3, Rnf157, Tex2, Clca2, Ndfip2, Uqcrb, Spryd3, Fbxo5, Septin11, Fam162a, Pgbd1, Slc20a2, Dctn5, Katnal1, Cox20, Grik5, Zfp91, Plxna4, Fndc3a, Rnf135, Crmp1, Mapk6,
Calcoco1, Mmp2, Notum, Capza1, Cep43, Hook2, Zc3h11a, Trim45, Grik3, Cyba, Cfap206, Usp53, Tbce, Gpsm2, S100a1, Alas1, Rnf43, Hipk4, Macrod1, Adnp2, Clptm1l, Gmnn, Cdkn2a, Plcb1, Ggps1,
Katnip, Vps4a, Phf20l1, Atl3, Rttn, Cyp7a1, Pdlim7, St6galnac3, P2rx7, Sarnp, Mei4, Dennd5b, Fgfr1op2, Prc1, Prkab1, Clptm1, Mllt6, Galnt13, Nup210, Ulk3, Phrf1, Aldh1l1, Arhgef4, Pja1
